Gene class: Single cell expression cluster 73: Late spermatids - Spermiogenesis: Maturation
Species: Homo sapiens
Database: Human Protein Atlas

Genes (139):
ABHD16B ACKR5 ACTL9 ANKRD13B ARMC12 ATL3 ATMIN AUNIP BAG1 BAG6 BANF2 BLOC1S3 BRK1 BSCL2 C10orf62 C11orf71 C20orf141 C20orf144 C4orf36 C6orf163 C6orf89 C8orf74 CAPZA3 CATSPERZ CCDC54
CFAP100 CFAP68 CIMIP2A CT83 CXorf51B CYLC1 DCAF12L1 DHRS12 DKKL1 DNAJA4 DNAJC18 DNAJC5B DRICH1 EIF2B4 ELAC1 ENSG00000261793 ENSG00000285749 ENSG00000285772 ENSG00000289027 ENSG00000289346 ESS2 FAM229B FAM240C FRG2C FUZ
GHITM GID4 GTSF1L H1-7 H2AB1 H2AL3 H2AP HBE1 HEMK1 IFT57 IGKV6D-21 INTS11 IPO5 IQCF5 IRGC KRT34 LCE2C LITAFD LMNTD2 MEA1 MLF1 MOV10L1 NEDD8-MDP1 NOSIP NTMT1
OR10A6 OR1F1 OR2W3 OR5A2 PABPC1L2A PAGE3 PHF7 POFUT3 POLR2I PPP1R7 PRICKLE3 PRM1 PSMF1 RABIF RAMACL REXO4 SBDS SERPINB6 SGF29 SLC39A3 SPA17 SPACA7 SPANXB1 SPANXC SPANXD
SPANXN2 SPANXN4 SPATA19 SPATA32 SPATA33 SPATA6 SPMIP4 SPMIP8 SPMIP9 SSU72L3 STAMBP SUN1 SURF2 TBC1D21 TEX13A TEX13B TEX48 THAP5 THBS3 TNP2 TRBV5-6 TRBV6-8 TRBV7-3 TSACC TXNDC8
UBR7 UGT1A4 USP2 XPNPEP3 ZC3H11D ZDHHC3 ZNF124 ZNF474 ZNF487 ZNF567 ZNF709 ZNF75D ZNRF4 ZPR1
